Organism: Candidozyma auris
Source: Gene Ontology annotations
Aspect: molecular function
Evidence codes: IEA electronic annotation

Genes annotated directly (1):
- B9J08_000384: enables, IEA

GO term: 1,3-beta-glucanosyltransferase activity
Catalysis of the splitting and linkage of (1->3)-beta-D-glucan molecules, resulting in (1->3)-beta-D-glucan chain elongation.
Identifier: GO:0042124
Parent terms: is a glucanosyltransferase activity
